Distal Arthrogryposis Syndrome
Homo sapiens, Harmonizome dataset DisGeNET Gene-Disease Associations

Link: https://www.disgenet.org/browser/0/1/0/C0265213
Set type: disease
Association: gene-disease associations curated from genetic association studies
Measurement: genetic association by data aggregation from genome-wide association and other genetic association studies

Genes (22):
- FIG4 (FIG4 phosphoinositide 5-phosphatase)
- GLI3 (GLI family zinc finger 3)
- SYNE1 (spectrin repeat containing nuclear envelope protein 1)
- TPM2 (tropomyosin 2)
- NALCN (sodium leak channel, non-selective)
- FBN2 (fibrillin 2)
- USH2A (usherin)
- TNNT3 (troponin T3, fast skeletal type)
- MYH3 (myosin heavy chain 3)
- ECEL1 (endothelin converting enzyme like 1)
- MYBPC1 (myosin binding protein C1)
- MYH8 (myosin heavy chain 8)
- MAGEL2 (MAGE family member L2)
- ATAD1 (ATPase family AAA domain containing 1)
- KLHL7 (kelch like family member 7)
- PIEZO2 (piezo type mechanosensitive ion channel component 2)
- LGI4 (leucine rich repeat LGI family member 4)
- CCDC47 (coiled-coil domain containing 47)
- RYR1 (ryanodine receptor 1)
- CHST14 (carbohydrate sulfotransferase 14)
- ACADM (acyl-CoA dehydrogenase medium chain)
- TNNI2 (troponin I2, fast skeletal type)
